Gene signatures from one study
Organism: Homo sapiens
Source: MSigDB 2026.2.Hs, chemical and genetic perturbations
Publication: Fong-McMaster C et al., PMID 41366320

This gene set is derived from human left ventricle transcriptomes in the GTEx database stratified into high and low OPA1 expression quintiles. The set members represent the intersection of highly significant downregulated genes identified through differential expression analysis (DEA) and those selected as predictive features by Partial Least Squares-Discriminant Analysis (PLS-DA) and Tuned ReliefF (TuRF). The resulting consensus signatures were validated in a mouse model of pressure overload induced by transverse aortic constriction (TAC) to evaluate their association with preserved cardiac function and metabolic signaling.

FONG_MCMASTER_OPA1_CARDIOPROTECTION_DN
Negative DEGs ( -1.5 > median log2 FC > -8, FDR 2 and Tuning Relief feature importance >0.2 Source: Supplementary Material 2 (12872_2025_5413_MOESM2_ESM), Overlapping Genes, Negative DEGs, Overlap = True.
19 genes: NPIPA2, EID3, LIME1, LINC01176, ZGLP1, ENSG00000226706, GNLY, FAM27E3, RPS12P28, RARA-AS1, CIMAP1B, RPL13AP26, HUS1B, RIN1, NPFF, SAP25, CHMP4BP1, GLRX5P3, ENSG00000237101

FONG_MCMASTER_OPA1_CARDIOPROTECTION_UP
Positive DEGs ( 8 > median log2 FC > 1.5, FDR 2 and Tuning Relief feature importance >0.2 This gene set is derived from human left ventricle transcriptomes in the GTEx database stratified into high and low OPA1 expression quintiles. The set members represent the intersection of highly significant upregulated genes identified through differential expression analysis (DEA) and those selected as predictive features by Partial Least Squares-Discriminant Analysis (PLS-DA) and Tuned ReliefF (TuRF). The resulting consensus signatures were validated in a mouse model of pressure overload induced by transverse aortic constriction (TAC) to evaluate their association with preserved cardiac function and metabolic signaling. Source: Supplementary Material 2 (12872_2025_5413_MOESM2_ESM), Overlapping Genes, Positive DEGs, Overlap = True.
217 genes: FHIP1A, PAM, ACSL1, SGCD, MAP3K20, CIBAR1P1, NCOA4, AGL, PWWP3B, ATP1A2, ZNF710, WWP1, ETFDH, PIK3R1, PCLO, EFHC2, PCCA, USP13, CERS6, PPP2R3A, TMEM178B, HSDL2, RORB, EPDR1, PDHX, TXLNB, EHHADH, SLC38A1, CCSER2, PDZRN3-AS1, EPM2A, DBT, PPP1R1C, SRP9P1, LRPPRC, FGF7P6, TRMT61B, JDP2-AS1, NDUFS1, FAM169A, FRK, RAB9B, LIN9, MMUT, SEMA5A, DHTKD1, PTPN3, SMAP1, NCEH1, NLGN1, HSD17B12, NAP1L2, ALDH6A1, DMD, AK3, CAP2, TENM2, SGPP2, DSP, PALLD, FGF12, CLCN4, SYT13, KLHL31, RYR2, SPHKAP, GPNMB, CASQ2, PDP1, ANO5, ASB11, ENAM, ACADM, CAVIN4, ACBD5, NOMO3, CMYA5, DLAT, AMD1P3, CKAP2, PPP1R3A, NIBAN1, TENT5C, PTPN20, POPDC1, NIPSNAP2, SLC5A1, TMLHE, SMYD1, SEMA3C, PDE4DIPP8, SCAPER, FITM2, PTPN11, OXCT1, GTF2I, NPR3, SPIRE1, NUBPL, MAOA, SMC2-DT, VDAC1P1, IGSF5, GPD1L, TBX20, ETV1, XK, NBEA, GUCY2C, PRKAA2, NOMO2, RHOQP2, KLHL34, TMEM245, ITGB1, DSG2, SLC8A1, FASTKD1, LINC02916, TEAD1, PWAR5, GFM2, ENSG00000183154, SYNC, SYNPO2L, TMEM182, PDK1, FYCO1, PDZRN3, TMEM252, FBXL17, PLCL1, VWA8, PLBD1-AS1, RD3L, TSPAN12, MYLK3, TFRC, DDERMMAL, CTNNA3, ASB15, CHRM2, TLCD4, POTEKP, DNAJC28, FSD2, GPR22, ERMP1, VSNL1, ASB5, C8orf88, SYDE2, SMCO1, PRDX3, MYZAP, PCDH7, AK4P1, RGS7BP, RAP2C-AS1, L2HGDH, SCRN3, DNAJC6, MCCC2, PKP2, IDH3A, SORBS2, SUCLA2, KLHL7, ITGAV, KLHL38, ACO2, TCAF1P1, ACADSB, PATJ, SCAND3, B4GALT6, VCL, SLMAP, CLGN, UBR3, PFKM, INPP4B, CACNA2D1, CRPPA, LINC01018, SLC16A1, FBXO40, CPNE4, ABCD2, FILIP1, PROX1, APOOL, CCDC141, SLC25A30, FRMPD4, JAK2, PCYOX1, MAOB, TECRL, TYRP1, LPAR3, B3GALT2, POTEG, MAPRE2, LMOD3, NNT, NTMT2, PLN, LYPLAL1-DT, ATP2A2, ACTC1, LINC02982, MACROD2, PIP5K1B, ADAM1B, SLC2A12, LINC02334
